GO term: beta-N-acetylhexosaminidase complex
Species: Bos taurus
Database: Gene Ontology annotations
Description: A protein complex which is capable of beta-N-acetylhexosaminidase activity.
Identifier: GO:1905379
Parent terms: is a catalytic complex
Aspect: cellular component
Evidence codes: IEA electronic annotation

Genes annotated directly (1):
- HEXA (hexosaminidase subunit alpha): part of, IEA
